Relations of Homo sapiens POMP in curated interaction databases, through Pathway Commons

POMP interacts with ARMT1 (IntAct/BioGRID) [PMID 23414517]; ASPHD1 (BioGRID) [PMID 33961781]; ATXN1 (IntAct/BioGRID) [PMID 23414517]; BRD4 (IntAct) [PMID 11934899]; CANX (IntAct/BioGRID) [PMID 17948026]; CAPN3 (IntAct/BioGRID) [PMID 23414517]; CD2BP2 (BioGRID) [PMID 22939629]; CEP120 (IntAct/BioGRID) [PMID 27173435]; CNPY3 (BioGRID) [PMID 36966971]; CPLX1 (BioGRID) [PMID 22939629]; CUL1 (IntAct/BioGRID) [PMID 21145461]; DCTN3 (BioGRID) [PMID 33961781]; DSTN (BioGRID) [PMID 22939629]; ECT2 (BioGRID) [PMID 22990118]; EGLN3 (BioGRID) [PMID 26972000]; FAM107A (BioGRID) [PMID 28604741]; FAM89B (BioGRID) [PMID 33961781]; FAS (BioGRID) [PMID 34917906]; FOXR2 (IntAct/BioGRID) [PMID 26186194, 28514442, 33961781]; GPD1 (IntAct/BioGRID) [PMID 23414517]; GRB2 (IntAct/BioGRID) [PMID 18230642, 18624398]; IGBP1 (BioGRID) [PMID 22939629]; KCNA10 (BioGRID/HPRD) [PMID 12060596]; KIF1B (IntAct/BioGRID) [PMID 23414517]; KLHL41 (IntAct/BioGRID) [PMID 23414517].
POMP interacts with LINGO1 (BioGRID) [PMID 33961781]; LRRC56 (BioGRID) [PMID 33961781]; MPPED2 (IntAct/BioGRID) [PMID 32296183]; PHAF1 (IntAct/BioGRID) [PMID 26186194, 28514442, 33961781]; PSMA1 (IntAct/BioGRID/HPRD) [PMID 17948026, 26186194, 28514442, 29568061, 33961781, 35271311]; PSMA2 (BioGRID/HPRD) [PMID 10973495, 17189198, 17948026, 33961781]; PSMA3 (IntAct/BioGRID/HPRD) [PMID 17948026]; PSMA4 (IntAct/BioGRID) [PMID 17948026, 26344197, 33961781]; PSMA5 (BioGRID/HPRD) [PMID 17189198, 17948026, 26344197, 33961781, 35271311]; PSMA6 (IntAct/BioGRID/HPRD) [PMID 17189198, 17948026, 35271311]; PSMA7 (IntAct/BioGRID/HPRD) [PMID 17189198, 17948026, 33961781]; PSMB1 (IntAct/BioGRID/HPRD) [PMID 14733938, 17506986, 17948026, 26344197, 28514442, 33961781 and 1 more]; PSMB10 (BioGRID) [PMID 17948026]; PSMB2 (IntAct/BioGRID/HPRD) [PMID 17189198, 17948026, 28514442, 33961781, 35271311]; PSMB3 (IntAct/BioGRID/HPRD) [PMID 17189198, 17948026, 25416956, 28514442, 33961781, 35271311]; PSMB4 (IntAct/BioGRID/HPRD) [PMID 17189198, 17948026, 26186194, 28514442, 33961781]; PSMB5 (IntAct/BioGRID/HPRD) [PMID 14733938, 15944226, 17189198, 17948026, 20980621, 35271311]; PSMB6 (IntAct/BioGRID/HPRD) [PMID 14733938, 17948026, 35271311]; PSMB7 (IntAct/BioGRID/HPRD) [PMID 14733938, 17948026, 26186194, 26344197, 28514442, 33961781 and 1 more]; PSMB8 (BioGRID) [PMID 15944226, 17948026, 33961781]; PSMB9 (IntAct/BioGRID) [PMID 14733938, 17506986, 17948026, 26186194, 28514442, 30833792 and 1 more]; PSMC2 (BioGRID) [PMID 26344197]; PSMC3 (BioGRID) [PMID 26344197]; PSMD2 (BioGRID) [PMID 26344197]; PSMG1 (IntAct/BioGRID) [PMID 17189198, 27173435, 35271311].
POMP interacts with PSMG2 (IntAct/BioGRID) [PMID 17189198, 17948026, 26186194, 28514442, 33961781, 35271311]; PSMG3 (BioGRID) [PMID 35271311]; PSMG4 (BioGRID) [PMID 35271311]; PYGM (IntAct/BioGRID) [PMID 23414517]; RBM5 (IntAct/BioGRID) [PMID 23414517]; SEM1 (IntAct/BioGRID) [PMID 24811749]; SSR4 (IntAct/BioGRID) [PMID 23414517]; TFPT (BioGRID) [PMID 33961781]; TTN (IntAct/BioGRID) [PMID 23414517]; UBE2A (BioGRID) [PMID 22939629]; UBE2V1 (BioGRID) [PMID 22939629]; VCL (IntAct/BioGRID) [PMID 23414517]; VCP (IntAct) [PMID 17948026]; ZNF197 (HPRD) [PMID 17948026].